# WP_PSORIASIS_MECHANISM_AND_THERAPIES

Organism: Homo sapiens
Source: MSigDB 2026.2.Hs, WikiPathways

Psoriasis mechanism and therapies

Members (18):
- CCL20 (C-C motif chemokine ligand 20)
- CCR6 (C-C motif chemokine receptor 6)
- CXCL1 (C-X-C motif chemokine ligand 1)
- CXCL8 (C-X-C motif chemokine ligand 8)
- HLA-C (major histocompatibility complex, class I, C)
- IL12B (interleukin 12B)
- IL12RB1 (interleukin 12 receptor subunit beta 1)
- IL17A (interleukin 17A)
- IL17F (interleukin 17F)
- IL17RC (interleukin 17 receptor C)
- IL1B (interleukin 1 beta)
- IL22 (interleukin 22)
- IL23A (interleukin 23 subunit alpha)
- IL23R (interleukin 23 receptor)
- JAK2 (Janus kinase 2)
- STAT3 (signal transducer and activator of transcription 3)
- TNF (tumor necrosis factor)
- TYK2 (tyrosine kinase 2)

Exact source: WP5537
